# steroid hormone receptor complex assembly

Organism: Mus musculus
Source: Gene Ontology annotations
Aspect: biological process
Evidence codes: IDA direct assay

The aggregation, arrangement and bonding together of a set of components to form a steroid hormone receptor complex, an intracellular receptor that binds steroid hormones. The complex is often a dimer, and forms after the steroid has bound the receptor.

Genes annotated directly (1):
- Fkbp4 (FK506 binding protein 4): acts upstream of or within, IDA PMID:11751894; IDA PMID:8341706

Identifier: GO:0006463
Parent terms: is a protein-containing complex assembly
